Set: abnormality of the globe
Species: Homo sapiens
Database: Harmonizome dataset HPO Gene-Disease Associations
Description: An anomaly of the eyeball. (Human Phenotype Ontology, HP_0012374)
Link: http://compbio.charite.de/hpoweb/showterm?id=HP:0012374
Set type: phenotype
Association: gene-phenotype associations by mapping disease genes to disease phenotypes
Measurement: association by data aggregation

Genes (1247):
A2ML1, AAAS, AASS, ABCA1, ABCA12, ABCA4, ABCB6, ABCC6, ABCC9, ABCD3, ABCD4, ABHD12, ABHD5, ACO2, ACOX1, ACTA2, ACTB, ACTG1, ACVRL1, ACY1, ADA2, ADAM9, ADAMTS10, ADAMTS17, ADAMTS18,
ADAMTS2, ADAMTSL2, ADAMTSL4, ADAR, ADGRV1, ADK, AGA, AGK, AGL, AGXT, AHDC1, AHI1, AIPL1, AIRE, AKT1, AKT3, ALDH18A1, ALDH1A3, ALDH3A2, ALG1, ALG13, ALG2, ALG3, ALG8, ALMS1,
ALOX12B, ALOXE3, ALPL, ALX1, ALX3, ALX4, AMACR, AMER1, AMPD2, ANK1, ANKH, ANKRD11, ANTXR1, AP1S1, AP1S2, AP3B1, APC, APOA1, APOB, APOC2, APOE, ARHGAP31, ARID1A, ARID1B, ARL13B,
ARL2BP, ARL6, ARNT2, ARSA, ARSB, ARSL, ARVCF, ARX, ASAH1, ASPA, ASPH, ASXL1, ATIC, ATM, ATOH7, ATP1A2, ATP1A3, ATP6V0A2, ATP7B, ATP8A2, ATR, ATRX, ATXN1, ATXN2, ATXN3,
ATXN7, AUH, AVP, B3GALNT2, B3GALT6, B3GAT3, B3GLCT, B3GNT1, B4GALNT1, B4GALT7, B9D1, B9D2, BANF1, BAZ1B, BBIP1, BBS1, BBS10, BBS12, BBS2, BBS4, BBS5, BBS7, BBS9, BCAP31, BCOR,
BCR, BCS1L, BDNF, BEST1, BFSP1, BFSP2, BLNK, BLOC1S3, BLOC1S6, BMP1, BMP2, BMP4, BMPER, BPNT2, BRAF, BRCA2, BRIP1, BTD, BTRC, BUB1, BUB1B, BUB3, C12orf57, C19orf12, C1QTNF5,
C4A, CA2, CA4, CA8, CABP4, CACNA1A, CACNA1F, CACNA2D4, CANT1, CAPN5, CASK, CASR, CAV1, CBL, CBS, CC2D2A, CCBE1, CCDC22, CCND2, CCNQ, CD79A, CD79B, CDH23, CDH3, CDHR1,
CDK4, CDK5RAP2, CDKL5, CDKN1C, CDKN2A, CDKN2B, CDKN2D, CDON, CEP164, CEP290, CEP41, CEP57, CERKL, CERS3, CFAP418, CHD7, CHEK2, CHL1, CHM, CHMP1A, CHMP4B, CHN1, CHRDL1, CHRNA1, CHRND,
CHRNG, CHST14, CHST3, CHST6, CHSY1, CIB2, CISD2, CITED2, CLCN2, CLCN7, CLCNKB, CLDN16, CLDN19, CLIP2, CLN3, CLN5, CLN6, CLP1, CLRN1, CNBP, CNGA1, CNGB1, CNGB3, CNNM4, CNTN1,
CNTN4, COA5, COL11A1, COL11A2, COL18A1, COL1A1, COL1A2, COL27A1, COL2A1, COL3A1, COL4A1, COL4A3, COL4A4, COL4A5, COL5A1, COL5A2, COL7A1, COL8A2, COL9A1, COL9A2, COL9A3, COLEC11, COMT, COQ2, COX10,
COX14, COX15, COX20, COX6B1, COX7B, CP, CPLANE1, CPT2, CRB1, CRBN, CREBBP, CRKL, CRPPA, CRTAP, CRX, CRYAA, CRYAB, CRYBA1, CRYBA2, CRYBA4, CRYBB1, CRYBB2, CRYBB3, CRYGB, CRYGC,
CRYGD, CRYGS, CSPP1, CST3, CTC1, CTDP1, CTLA4, CTNNB1, CTNND2, CTNS, CTSA, CTSD, CTSK, CYP1B1, CYP27A1, CYP4V2, CYP7B1, DCHS1, DCN, DDB2, DDC, DDHD2, DDR2, DDX11, DDX59,
DHCR7, DHDDS, DHODH, DIS3L2, DKC1, DLX5, DMPK, DNAI1, DNAJC19, DNM1L, DNM2, DNMT1, DNMT3B, DOCK6, DOK7, DPAGT1, DPM1, DPM2, DPYD, DRD5, DSE, DSG4, DST, DTNBP1, DUX4,
DYNC2H1, DYNC2I1, DYNC2I2, DYRK1A, EBP, EDN3, EDNRB, EFEMP1, EFEMP2, EFNB1, EHMT1, EIF2AK3, EIF2B1, EIF2B2, EIF2B3, EIF2B4, EIF2B5, ELN, ELOVL4, ELP1, ELP4, ENG, EOGT, EPG5, EPHA2,
EPHX1, EPHX2, ERBB3, ERCC1, ERCC2, ERCC3, ERCC4, ERCC5, ERCC6, ERCC8, ERF, ESCO2, ETFA, ETFB, ETFDH, ETHE1, EVC, EXOSC3, EYS, EZH2, FA2H, FAM111A, FAM111B, FAM161A, FAM20C,
FANCA, FANCB, FANCC, FANCD2, FANCE, FANCF, FANCG, FANCI, FANCL, FANCM, FASTKD2, FAT4, FBLN5, FBN1, FBN2, FBXL4, FBXO31, FBXW4, FERMT1, FGD1, FGF10, FGF20, FGF23, FGF3, FGF5,
FGFR1, FGFR2, FGFR3, FH, FIG4, FKBP10, FKRP, FKTN, FLCN, FLII, FLNA, FLNB, FLVCR1, FMR1, FNBP4, FOXC1, FOXC2, FOXE3, FOXL2, FOXRED1, FRAS1, FREM1, FREM2, FRG1, FSCN2,
FTL, FUCA1, FXN, FZD4, G6PC1, GABRD, GALC, GALK1, GALNS, GALNT3, GALNTL5, GALT, GATA1, GATA2, GATA3, GATA4, GATA5, GATA6, GBA1, GBA2, GCDH, GCM2, GDF1, GDF2, GDF3,
GDF6, GFER, GGCX, GHR, GJA1, GJA3, GJA5, GJA8, GJB2, GJB3, GJB4, GJB6, GJC2, GK, GLA, GLB1, GLE1, GLI2, GLI3, GMPPA, GMPPB, GNA11, GNAQ, GNAS, GNAT2,
GNE, GNPAT, GNPTAB, GNPTG, GORAB, GP1BB, GPC3, GPC4, GPIHBP1, GPR143, GRIA3, GRIP1, GRN, GSC, GSN, GSS, GTF2H5, GTF2I, GTF2IRD1, GUCA1A, GUCA1B, GUCY2D, GUSB, H19, HADHA,
HADHB, HARS1, HBA1, HBA2, HBB, HCCS, HDAC4, HDAC6, HDAC8, HDAC9, HERC2, HESX1, HEXA, HEXB, HGD, HGSNAT, HHAT, HIRA, HLA-B, HLA-DPB1, HMGA2, HMGB3, HMX1, HPS1, HPS4,
HPS5, HPS6, HRAS, HSD11B2, HSD17B10, HSD17B4, HSF4, HSPG2, HYCC1, HYLS1, IDH3B, IDS, IDUA, IFIH1, IFT122, IFT140, IFT172, IFT27, IFT43, IFT80, IGBP1, IGFBP7, IGHM, IGLL1, IKBKG,
IL10, IL11RA, IL12B, IL12RB2, IL1RAPL1, IL23R, IMPDH1, IMPG1, IMPG2, INPP5E, INPPL1, INSR, INVS, IQCB1, IRX5, ITCH, ITGA8, ITM2B, JAG1, JAM3, KANSL1, KAT6B, KCNAB2, KCNJ1, KCNJ13,
KCNJ2, KCNQ1OT1, KCNV2, KCTD1, KDM5C, KDM6A, KERA, KIF11, KIF1B, KIF7, KIFBP, KIT, KIZ, KL, KLHL7, KLLN, KMT2A, KMT2D, KRAS, KRIT1, KRT12, KRT16, KRT17, KRT3, KRT6A,
KRT6B, KRT71, KRT74, KRT81, KRT83, KRT86, L2HGDH, LAMA1, LAMA3, LAMB1, LAMB2, LARGE1, LBR, LCA5, LCAT, LDLR, LEMD3, LETM1, LHX3, LHX4, LIFR, LIG4, LIMK1, LIPH, LMNA,
LMX1B, LPAR6, LPL, LRAT, LRP2, LRP4, LRP5, LRPPRC, LRRC8A, LTBP2, LTBP4, LYST, LZTFL1, MAF, MAFB, MAK, MAN1B1, MAN2B1, MANBA, MAP2K1, MAP2K2, MAPK1, MASP1, MBD5, MBTPS2,
MC1R, MCOLN1, MECP2, MED12, MEF2C, MEFV, MEGF8, MEIS2, MERTK, MFN2, MFRP, MFSD8, MGP, MID1, MIPOL1, MIR184, MITF, MKKS, MKS1, MLPH, MLX, MMACHC, MMP1, MMP14, MMP2,
MMUT, MOCS1, MOCS2, MOGS, MPLKIP, MPV17, MPZ, MT-ATP8, MT-CO1, MT-CO2, MT-CO3, MT-CYB, MT-ND1, MT-ND2, MT-ND4, MT-ND5, MT-ND6, MT-TE, MT-TF, MT-TH, MT-TK, MT-TL1, MT-TP, MT-TQ, MT-TS1,
MT-TS2, MT-TW, MTAP, MTFMT, MTO1, MTPAP, MTRFR, MTTP, MVK, MYD88, MYH11, MYH3, MYH9, MYO5A, MYO7A, MYOC, NAA10, NAGA, NALCN, NBAS, NDE1, NDN, NDP, NDUFA1, NDUFA10,
NDUFA11, NDUFA12, NDUFA2, NDUFA9, NDUFAF1, NDUFAF2, NDUFAF3, NDUFAF4, NDUFAF5, NDUFAF6, NDUFB3, NDUFB9, NDUFS1, NDUFS2, NDUFS3, NDUFS4, NDUFS6, NDUFS7, NDUFS8, NDUFV1, NDUFV2, NEK2, NELFA, NEU1, NF1,
NF2, NFIX, NHP2, NHS, NIN, NIPAL4, NIPBL, NKX2-5, NLRP1, NLRP3, NME1, NMNAT1, NOD2, NOP10, NOTCH1, NOTCH2, NOTCH3, NPHP1, NPHP3, NPHP4, NR2E3, NR2F1, NR4A2, NRAS, NRL,
NSD1, NSD2, NSUN2, NT5C2, NTRK1, NUBPL, NUP62, OAT, OCA2, OCLN, OCRL, OFD1, OPA1, OPA3, OPHN1, OPN1LW, OPN1MW, OPN1SW, ORAI1, OSMR, OTX2, P3H1, P3H2, PAFAH1B1, PAH,
PALB2, PANK2, PAPSS2, PAX1, PAX2, PAX3, PAX6, PCARE, PCDH15, PCK1, PCNA, PCYT1A, PDE4D, PDE6A, PDE6B, PDE6C, PDE6D, PDE6G, PDE6H, PDGFB, PDGFRB, PDHX, PDSS1, PDZD7, PEPD,
PET100, PEX1, PEX10, PEX11B, PEX12, PEX13, PEX14, PEX16, PEX19, PEX2, PEX26, PEX3, PEX5, PEX6, PEX7, PGAP3, PGK1, PHF6, PHGDH, PHYH, PIEZO2, PIGL, PIGO, PIGV, PIK3CA,
PIK3R1, PIK3R2, PIKFYVE, PITPNM3, PITX2, PITX3, PLA2G6, PLCG2, PLEC, PLOD1, PLOD3, PLP1, PMM2, PNPLA1, PNPLA6, POC1A, POC1B, POLD1, POLG, POLH, POLR1C, POLR1D, POLR3A, POMGNT1, POMGNT2,
POMK, POMT1, POMT2, POR, PORCN, POT1, POU1F1, POU6F2, PPIB, PPT1, PQBP1, PRCD, PRDM16, PRDM5, PRKAR1A, PROC, PROKR2, PROM1, PROP1, PROS1, PRPF3, PRPF31, PRPF4, PRPF6, PRPF8,
PRPH2, PRPS1, PRRT2, PRRX1, PRSS56, PRTN3, PSAP, PSAT1, PSMB8, PTCH1, PTCH2, PTDSS1, PTEN, PTF1A, PTH, PTH1R, PTPN11, PTPN22, PUF60, PXDN, PYCR1, QARS, RAB18, RAB23, RAB27A,
RAB28, RAB3GAP1, RAB3GAP2, RAB40AL, RAD21, RAD51C, RAF1, RAI1, RAPSN, RARB, RARS2, RAX, RAX2, RB1, RBBP8, RBM10, RBP3, RBP4, RBPJ, RD3, RDH12, RDH5, RECQL4, RET, RFC2,
RGR, RHO, RIMS1, RIPK4, RIT1, RLBP1, RMRP, RNASEH2A, RNASEH2B, RNASEH2C, RNF216, RNU4ATAC, ROM1, ROR2, RP1, RP2, RP9, RPE65, RPGR, RPGRIP1, RPGRIP1L, RPIA, RPL35A, RPS19, RPS6KA3,
RRM2B, RS1, RTEL1, RUNX2, RXYLT1, SACS, SAG, SALL1, SALL2, SALL4, SAMHD1, SAT1, SC5D, SCARF2, SCN1A, SCN8A, SDCCAG8, SDHA, SDHB, SDHC, SDHD, SEC23A, SEM1, SEMA3E, SEMA4A,
SEMA5A, SEPTIN9, SERPINH1, SETBP1, SETX, SF3B4, SH2B1, SH3BP2, SH3PXD2B, SH3TC2, SHANK3, SHH, SHOC2, SIL1, SIM1, SIX3, SIX6, SKI, SKIC2, SKIC3, SLC12A6, SLC16A12, SLC16A2, SLC19A2, SLC20A2,
SLC25A15, SLC25A19, SLC25A4, SLC26A2, SLC29A3, SLC2A10, SLC33A1, SLC35A2, SLC37A4, SLC38A8, SLC39A13, SLC39A4, SLC45A2, SLC4A11, SLC4A4, SLC52A2, SLC52A3, SLC7A14, SLC9A6, SLX4, SMAD3, SMAD4, SMARCA4, SMARCAL1, SMARCB1,
SMARCE1, SMC1A, SMC3, SMCHD1, SMOC1, SMPD1, SMS, SNAI2, SNAP29, SNRNP200, SNRPN, SNX10, SNX3, SOS1, SOST, SOX10, SOX11, SOX2, SOX3, SOX9, SPART, SPATA7, SPECC1L, SPG11, SPG7,
SPINT2, SPRED1, SRCAP, SRD5A3, ST14, ST3GAL5, STAMBP, STAT3, STAT4, STIM1, STRA6, STRADA, STS, STT3B, STUB1, SUCLA2, SUFU, SUMF1, SUOX, SURF1, TACO1, TACSTD2, TAFAZZIN, TAP1, TAP2,
TAPBP, TAT, TBC1D20, TBC1D24, TBC1D7, TBCE, TBL2, TBX1, TBX15, TBX2, TBX22, TBX4, TCF12, TCF3, TCF4, TCIRG1, TCOF1, TCTN1, TCTN2, TCTN3, TDRD7, TEAD1, TENM3, TERC, TERT,
TFAP2A, TFAP2B, TFG, TGFB1, TGFB2, TGFB3, TGFBI, TGFBR1, TGFBR2, TGIF1, TGM1, THOC6, THRB, TIMM8A, TIMP3, TINF2, TLR4, TMCO1, TMEM114, TMEM126A, TMEM138, TMEM216, TMEM231, TMEM237, TMEM67,
TMEM70, TMEM98, TNFRSF11A, TNFRSF11B, TNFSF11, TNXB, TOPORS, TP53, TP63, TPI1, TPP1, TRAPPC11, TRAPPC2, TRAPPC9, TREX1, TRIM32, TRIM37, TRPM1, TRPV3, TRPV4, TSC1, TSC2, TSFM, TSPAN12, TTC21B,
TTC8, TTI2, TTPA, TTR, TUB, TUBA8, TUBB, TUBB4A, TUBG1, TUBGCP6, TULP1, TWIST1, TWNK, TYR, TYRP1, UBE2A, UBE3A, UBE3B, UBIAD1, UCHL1, UFD1, UMPS, UNC119, UROC1, UROS,
USB1, USH1C, USH1G, USH2A, VCAN, VHL, VIM, VLDLR, VPS13A, VPS13B, VSX1, VSX2, WASHC5, WDPCP, WDR19, WDR35, WDR81, WFS1, WHRN, WNT1, WNT10B, WNT3, WNT5A, WRAP53, WRN,
WT1, WWOX, XPA, XPC, XYLT1, YAP1, YWHAE, ZBTB18, ZBTB20, ZBTB24, ZEB1, ZEB2, ZFPM2, ZFYVE26, ZIC2, ZMPSTE24, ZNF335, ZNF423, ZNF469, ZNF513, ZNF592, ZSWIM6
